Oryza sativa Japonica Group: curated Gene Ontology annotations (part 7 of 13)
Source: UniProt-GOA
Evidence codes: EXP inferred from experiment; IC inferred by curator; IDA direct assay; IEP expression pattern; IGC genomic context; IGI genetic interaction; IMP mutant phenotype; IPI physical interaction; ISO sequence orthology; ISS sequence or structural similarity; NAS non-traceable author statement; RCA reviewed computational analysis; TAS traceable author statement

endoplasmic reticulum lumen (cellular component, GO:0005788)
- P58B (DnaJ protein P58IPK homolog B): located in, IDA PMID:24153418
- PDIL1-1: located in, IDA PMID:20627947
- CRO1 (Calreticulin): located in, TAS PMID:9159940; located in, TAS PMID:7914763; located in, ISS PMID:9159940
- PDIL2-3 (Protein disulfide isomerase-like 2-3): located in, IDA PMID:21278127
- ERDJ3B: located in, IDA PMID:24153418
- P58A (DnaJ protein P58IPK homolog A): located in, IDA PMID:24153418
- BIP1: located in, IDA PMID:19567376; located in, EXP PMID:9177027

endoplasmic reticulum membrane (cellular component, GO:0005789)
- ETR2: located in, ISS
- GL1-5: located in, ISS
- DGAT1-2: located in, ISS
- CPR3 (NADPH--cytochrome P450 reductase 3): located in, IDA PMID:23053415
- HAP2A (Protein HAPLESS 2-A): located in, ISS
- HKT1;3: located in, IDA PMID:25750424
- GL1-7 (Very-long-chain aldehyde decarbonylase GL1-7): located in, ISS
- XA21: located in, IDA PMID:22735448
- ERDJ2 (DnaJ protein ERDJ2): located in, IDA PMID:24153418
- BZIP39: located in, IDA PMID:22084314
- LOC_Os07g01320 (DDRGK domain-containing protein 1): located in, ISS
- DGAT1-1: located in, ISS
- DTM1: located in, IDA PMID:22111585
- ETR4 (Ethylene receptor 4): located in, ISS
- CNIH1: located in, IDA PMID:25750424; located in, IDA PMID:28723420
- GL1-4: located in, ISS
- LPR3 (Multicopper oxidase LPR1 homolog 3): located in, ISS
- BZIP50: located in, EXP PMID:22050533; located in, EXP PMID:22199238; located in, IDA PMID:22050533
- LPR4 (Multicopper oxidase LPR1 homolog 4): located in, ISS
- ERDJ7 (DnaJ protein ERDJ7): located in, IDA PMID:24153418
- FAAH: located in, ISS
- ETR3 (Ethylene receptor 3): located in, ISS
- GL1-1: located in, ISS
- KAO: located in, ISS
- CPR2 (NADPH--cytochrome P450 reductase 2): located in, IDA PMID:23053415
- ADL1: located in, ISS
- HAP2B (Protein HAPLESS 2-B): located in, ISS
- GL1-11 (Very-long-chain aldehyde decarbonylase GL1-11): located in, ISS
- Os03g0733800: part of, IDA PMID:19666483
- CYP71P1: located in, IDA PMID:20150424
- CNIH2: located in, ISS
- LOC_Os01g04030 (Signal peptidase complex subunit 3): located in, ISS
- ERS1 (Probable ethylene response sensor 1): located in, ISS
- GL1-10 (Very-long-chain aldehyde decarbonylase GL1-10): located in, ISS
- LPR2 (Multicopper oxidase LPR1 homolog 2): located in, ISS
- COLD1: located in, IDA PMID:25728666
- GL1-3: located in, ISS
- GL1-8 (Very-long-chain aldehyde decarbonylase GL1-8): located in, ISS
- GL1-9 (Very-long-chain aldehyde decarbonylase GL1-9): located in, ISS
- GL1-2: located in, ISS
- GL1-6: located in, ISS
- FTIP1: located in, IDA PMID:28254780
- STS1: located in, IDA PMID:35748750; located in, IDA PMID:36657664
- LPR1 (Multicopper oxidase LPR1 homolog 1): located in, ISS
- PSD2 (Phosphatidylserine decarboxylase proenzyme 2): located in, ISS
- LPR5 (Multicopper oxidase LPR1 homolog 5): located in, ISS
- IRE1: located in, IDA PMID:12040100; located in, ISS
- CBP31 (Serine carboxypeptidase-like): located in, ISS PMID:7972496
- STT3A (Dolichyl-diphosphooligosaccharide--protein glycosyltransferase subunit STT3A): located in, ISS
- ERS2 (Probable ethylene response sensor 2): located in, ISS
- CPR1 (NADPH--cytochrome P450 reductase 1): located in, IDA PMID:23053415
- STT3B (Dolichyl-diphosphooligosaccharide--protein glycosyltransferase subunit STT3B): located in, ISS

endosome (cellular component, GO:0005768)
- MON1 (Vacuolar fusion protein MON1 homolog): located in, ISS
- CCZ1 (Vacuolar fusion protein CCZ1 homolog): located in, ISS

endosome membrane (cellular component, GO:0010008)
- ADL1: located in, ISS
- CHMP1: located in, ISS

etioplast membrane (cellular component, GO:0034426)
- OEP21: located in, ISS

exine (cellular component, GO:0043668)
- GL1-5: located in, IMP PMID:17138699
- BURP13: located in, ISS PMID:14612572

extracellular region (cellular component, GO:0005576)
- XIP: located in, IDA PMID:18511458
- LOC_Os06g46284 (Probable alpha-glucosidase Os06g0675700): located in, ISS
- PHI-1 (Protein PHOSPHATE-INDUCED 1 homolog): located in, ISS
- SCP26 (Serine carboxypeptidase-like 26): located in, EXP PMID:22019783; located in, EXP PMID:25711711
- CAL1: located in, IDA PMID:29440679
- C6: located in, IDA PMID:20610705

glucose-1-phosphate adenylyltransferase complex (cellular component, GO:0010170)
- AGPL2: part of, IDA PMID:24747952

glyoxysome (cellular component, GO:0009514)
- ICL: located in, IDA PMID:15944756

heterochromatin (cellular component, GO:0000792)
- JMJ706: located in, IDA PMID:18765808

intracellular membrane-bounded organelle (cellular component, GO:0043231)
- KIN13A: located in, IDA PMID:20587735

isoamylase complex (cellular component, GO:0043033)
- ISA2: part of, IDA PMID:21436381
- ISA1: part of, IDA PMID:21436381

kinetochore (cellular component, GO:0000776)
- CENH3: located in, IDA PMID:16877494

late endosome membrane (cellular component, GO:0031902)
- LRR1: located in, EXP PMID:19712067

membrane (cellular component, GO:0016020)
- SNAP32 (SNAP25 homologous protein SNAP32): located in, EXP PMID:17380428
- PDS: located in, ISS
- ARGOS: located in, IDA PMID:19161943
- NIP2-1: located in, IDA PMID:16572174
- BC10: located in, EXP PMID:18939965
- SPX4: located in, EXP PMID:19566645

microtubule cytoskeleton (cellular component, GO:0015630)
- KIN14Q: located in, IDA PMID:19561334

mitochondrial inner membrane (cellular component, GO:0005743)
- SDH1 (Succinate dehydrogenase [ubiquinone] flavoprotein subunit, mitochondrial): located in, ISS
- SDH8A (Succinate dehydrogenase subunit 8A, mitochondrial): located in, ISS
- MT-CYB (Cytochrome b): located in, ISS
- COX2 (Cytochrome c oxidase subunit 2): located in, ISS
- LOC_Os02g48720 (ADP/ATP translocase, mitochondrial): located in, ISS
- SDH2-2 (Succinate dehydrogenase [ubiquinone] iron-sulfur subunit 2, mitochondrial): located in, ISS
- CCMH (Cytochrome c-type biogenesis CcmH-like mitochondrial protein): located in, ISS
- COX1 (Cytochrome c oxidase subunit 1): located in, ISS
- SDH8B (Succinate dehydrogenase subunit 8B, mitochondrial): located in, ISS
- LOC_Os03g17520 (Cardiolipin synthase (CMP-forming)): located in, ISS
- SDH2-1 (Succinate dehydrogenase [ubiquinone] iron-sulfur subunit 1, mitochondrial): located in, ISS

mitochondrial intermembrane space (cellular component, GO:0005758)
- TIM13 (Mitochondrial import inner membrane translocase subunit Tim13): located in, ISS

mitochondrial matrix (cellular component, GO:0005759)
- ISU1: located in, IDA PMID:19396402
- EFTS (Elongation factor Ts, mitochondrial): located in, ISS
- SUV3: located in, ISS
- LOC_Os04g38630: located in, ISS
- PRXIIF (Peroxiredoxin-2F, mitochondrial): located in, ISS

mitochondrial membrane (cellular component, GO:0031966)
- O80414 (Mitochondrial phosphate transporter): located in, TAS PMID:10437831

mitochondrial outer membrane (cellular component, GO:0005741)
- HXK3 (Hexokinase-3): located in, EXP PMID:35941236

mitochondrion (cellular component, GO:0005739)
- orf183 (Orf183 protein): located in, IC PMID:12520024
- nad2 (NADH:quinone oxidoreductase/Mrp antiporter transmembrane domain-containing protein): located in, IC PMID:12520024
- GYRA (Probable DNA gyrase subunit A, chloroplastic/mitochondrial): located in, ISS
- Q35315 (ORF83B): located in, IC PMID:12520024; located in, ISS PMID:7545979; located in, ISS PMID:7788722
- orf181 (Orf181 protein): located in, IC PMID:12520024
- rpoB (DNA-directed RNA polymerase subunit beta): located in, IC PMID:12520024; located in, ISS PMID:8790296; located in, ISS PMID:8437578
- orf241 (Glycosyl transferase 48 domain-containing protein): located in, IC PMID:12520024
- mat-r (Reverse transcriptase domain-containing protein): located in, IC PMID:12520024
- orf173 (Uncharacterized protein): located in, IC PMID:12520024
- Q35304 (ORF75B): located in, IC PMID:12520024; located in, ISS PMID:7545979; located in, ISS PMID:7788722
- orf490 (Reverse transcriptase Ty1/copia-type domain-containing protein): located in, IC PMID:12520024
- rpl5 (Large ribosomal subunit protein uL5m): located in, IC PMID:12520024; located in, ISS PMID:10430921
- orf176 (Uncharacterized protein): located in, IC PMID:12520024
- CFM3: located in, IDA PMID:18799595
- orf288 (DUF8018 domain-containing protein): located in, IC PMID:12520024
- nad6 (NADH-ubiquinone oxidoreductase chain 6): located in, IC PMID:12520024; located in, ISS PMID:8625418
- orf161 (Orf161 protein): located in, IC PMID:12520024
- nad3 (NADH-ubiquinone oxidoreductase chain 3): located in, IC PMID:12520024; located in, ISS PMID:7545979; located in, ISS PMID:1718614
- orfB (H(+)-transporting two-sector ATPase): located in, IC PMID:12520024
- Q35963 (Uncharacterized protein): located in, IC PMID:12520024; located in, ISS PMID:2552410; located in, ISS PMID:1718614
- rps19 (Small ribosomal subunit protein uS19m): located in, IC PMID:12520024; located in, ISS PMID:8806415
- cox3 (Cytochrome c oxidase subunit 3): located in, IC PMID:12520024
- NAD9 (NADH dehydrogenase [ubiquinone] iron-sulfur protein 3): located in, IC PMID:12520024; located in, ISS PMID:8528607
- Q35310 (ORF71): located in, IC PMID:12520024; located in, ISS PMID:7545979; located in, ISS PMID:7788722
- Q35307 (ORF72): located in, IC PMID:12520024; located in, ISS PMID:7545979; located in, ISS PMID:7788722
- orf153 (Uncharacterized protein): located in, IC PMID:12520024
- orf160 (Uncharacterized protein): located in, IC PMID:12520024
- HDAC10: located in, IDA PMID:29247559; located in, EXP PMID:19505461
- orfX (Sec-independent protein translocase protein): located in, IC PMID:12520024
- RPL16 (Large ribosomal subunit protein uL16m): located in, IC PMID:12520024; located in, ISS PMID:7545979; located in, ISS PMID:7788722
- Q35321 (ORF86): located in, IC PMID:12520024; located in, ISS PMID:7545979; located in, ISS PMID:7788722
- orf162 (Uncharacterized protein): located in, IC PMID:12520024
- MT-CYB: located in, IC PMID:12520024
- AOX1C (Ubiquinol oxidase 1c, mitochondrial): located in, IC PMID:12520024
- rps13 (Small ribosomal subunit protein uS13m): located in, IC PMID:12520024
- orf194 (Uncharacterized protein): located in, IC PMID:12520024
- Q35314 (ORF91): located in, IC PMID:12520024; located in, ISS PMID:7545979; located in, ISS PMID:7788722
- LOC_Os02g48780 (BAG family molecular chaperone regulator 6, mitochondrial): located in, EXP PMID:38252225
- Q35311 (ORF73): located in, IC PMID:12520024; located in, ISS PMID:7545979; located in, ISS PMID:7788722
- orf284 (Uncharacterized protein): located in, IC PMID:12520024; located in, ISS PMID:2552410; located in, ISS PMID:1718614
- orf224 (ATP synthase YMF19-like N-terminal domain-containing protein): located in, IC PMID:12520024; located in, ISS PMID:7545979; located in, ISS PMID:7788722
- ccmFc (Cytochrome c-type biogenesis protein CcmF C-terminal domain-containing protein): located in, IC PMID:12520024
- COX2: located in, IC PMID:12520024; located in, ISS PMID:6093039
- orf165 (Orf165 protein): located in, IC PMID:12520024; located in, ISS PMID:2552410; located in, ISS PMID:1718614
- FAHD2 (Oxaloacetate tautomerase FAHD2, mitochondrial): located in, ISS
- Q35306 (ORF90): located in, IC PMID:12520024; located in, ISS PMID:7545979; located in, ISS PMID:7788722
- CLPB3 (Chaperone protein ClpB3, mitochondrial): located in, IDA PMID:20141629
- ccmC (Putative cytochrome c biosynthesis ccmC-like mitochondrial protein): located in, IC PMID:12520024
- Q35303 (ORF123): located in, IC PMID:12520024; located in, ISS PMID:7545979; located in, ISS PMID:7788722
- orf187 (Nuclear-like sequence): located in, IC PMID:12520024
- Q35319 (ORF92B): located in, IC PMID:12520024; located in, ISS PMID:7545979; located in, ISS PMID:7788722
- rps3 (Small ribosomal subunit protein uS3c): located in, IC PMID:12520024
- orf25 (ATP synthase protein MI25): located in, IC PMID:12520024
- DCD1 (D-cysteine desulfhydrase 1, mitochondrial): located in, ISS
- Q35320 (ORF136): located in, IC PMID:12520024; located in, ISS PMID:7545979; located in, ISS PMID:7788722
- ATPA (ATP synthase subunit alpha, mitochondrial): located in, IC PMID:12520024
- O21799 (NADH dehydrogenase subunit 5 C-terminal domain-containing protein): located in, IC PMID:12520024; located in, ISS PMID:8595659
- Q35305 (ORF87): located in, IC PMID:12520024; located in, ISS PMID:7545979; located in, ISS PMID:7788722
- EG1: located in, IDA PMID:27367609
- nad9 (NADH dehydrogenase [ubiquinone] iron-sulfur protein 3): located in, IC PMID:12520024
- nad4 (NADH-ubiquinone oxidoreductase chain 4): located in, IC PMID:12520024; located in, ISS PMID:7788722; located in, ISS PMID:7545979
- ERV1 (FAD-linked sulfhydryl oxidase ERV1): located in, ISS
- SPS1: part of, IDA PMID:20421194
- nad7 (NADH dehydrogenase [ubiquinone] iron-sulfur protein 2): located in, IC PMID:12520024
- Q35312 (ORF76B): located in, IC PMID:12520024; located in, ISS PMID:7545979; located in, ISS PMID:7788722
- nad5 (NADH-ubiquinone oxidoreductase chain 5): located in, IC PMID:12520024
- Q35964 (Uncharacterized protein): located in, IC PMID:12520024; located in, ISS PMID:2552410; located in, ISS PMID:1718614
- PP2C13: located in, IDA PMID:18308761
- RF2 (Protein FERTILITY RESTORER RF2, mitochondrial): located in, IDA PMID:24280374; located in, EXP PMID:21265890
- ccmFn (Cytochrome c assembly protein domain-containing protein): located in, IC PMID:12520024
- ATP9 (ATP synthase subunit 9, mitochondrial): located in, IC PMID:12520024
- RPS12 (Small ribosomal subunit protein uS12m): located in, IC PMID:12520024; located in, ISS PMID:1718614; located in, ISS PMID:7788722
- COX1: located in, IC PMID:12520024; located in, ISS PMID:2552410; located in, ISS PMID:1718614
- Q35309 (ORF80): located in, IC PMID:12520024; located in, ISS PMID:7545979; located in, ISS PMID:7788722
- nad4L (NADH-ubiquinone oxidoreductase chain 4L): located in, IC PMID:12520024
- orf152a (Uncharacterized protein): located in, IC PMID:12520024
- rps7 (Small ribosomal subunit protein uS7m): located in, IC PMID:12520024
- cox1 (Cytochrome c oxidase subunit 1): located in, IC PMID:12520024
- rps2 (Small ribosomal subunit protein uS2c): located in, IC PMID:12520024; located in, ISS PMID:7545979; located in, ISS PMID:7788722
- nad1 (NADH-ubiquinone oxidoreductase chain 1): located in, IC PMID:12520024
- orf152b (Orf152b protein): located in, IC PMID:12520024
- RPS3 (Small ribosomal subunit protein uS3m): located in, IC PMID:12520024; located in, ISS PMID:7545979; located in, ISS PMID:7788722
- cox2 (Cytochrome c oxidase subunit 2): located in, IC PMID:12520024
- cob (Cytochrome b): located in, IC PMID:12520024
- rps12 (Ribosomal protein S12, mitochondrial): located in, IC PMID:12520024
- Q35302 (ORF72B): located in, IC PMID:12520024; located in, ISS PMID:7545979; located in, ISS PMID:7788722
- FAHD1 (Oxaloacetate tautomerase FAHD1, mitochondrial): located in, ISS
- orf258 (Reverse transcriptase zinc-binding domain-containing protein): located in, IC PMID:12520024
- rps1 (Ribosomal protein S1): located in, IC PMID:12520024
- Os01g0612200 (Os01g0612200 protein): located in, IC PMID:12520024; located in, ISS PMID:8978691
- rps4 (RNA-binding S4 domain-containing protein): located in, IC PMID:12520024
- HXK5: part of, IDA PMID:19010999
- RPL2 (Large ribosomal subunit protein uL2m): located in, IC PMID:12520024; located in, ISS PMID:8806415
- NIN1: located in, IDA PMID:17086397
- Q35301 (ORF74): located in, IC PMID:12520024; located in, ISS PMID:7545979; located in, ISS PMID:7788722
- HXK6: part of, IDA PMID:19010999
- APX6 (Probable L-ascorbate peroxidase 6, chloroplastic/mitochondrial): located in, EXP PMID:16397796
- Q35313 (ORF83): located in, IC PMID:12520024; located in, ISS PMID:7545979; located in, ISS PMID:7788722
- OGR1: located in, IDA PMID:19453459
- ccmB (Cytochrome c biogenesis B): located in, IC PMID:12520024
- orf79 (L-orf79): located in, IC PMID:12520024
- Q35318 (ORF77): located in, IC PMID:12520024; located in, ISS PMID:7545979; located in, ISS PMID:7788722
- Q35308 (ORF76): located in, IC PMID:12520024; located in, ISS PMID:7545979; located in, ISS PMID:7788722
- GCD1: located in, IDA PMID:28585692

mitotic spindle (cellular component, GO:0072686)
- RAA1: colocalizes with, IDA PMID:18701670

molybdopterin synthase complex (cellular component, GO:1990140)
- MOCS2: part of, ISS
- LOC_Os02g35200: part of, ISS

nuclear chromosome (cellular component, GO:0000228)
- PAIR2: located in, IDA PMID:14758540

nuclear lamina (cellular component, GO:0005652)
- NMCP1B: located in, IDA PMID:32129897
- NMCP1A (Nuclear matrix constituent protein 1a): located in, IDA PMID:15659629

nuclear matrix (cellular component, GO:0016363)
- NMCP1B: located in, IDA PMID:32129897
- NMCP1A: located in, IDA PMID:15659629

nucleolus (cellular component, GO:0005730)
- SGO1: located in, IDA PMID:21615569
- LOC_Os03g18720: NOT located in, ISS
- MEL1: located in, IMP PMID:17675402
- FEN1A (Flap endonuclease 1-A): located in, IDA PMID:11851910

nucleolus organizer region (cellular component, GO:0005731)
- MEL1: located in, IMP PMID:17675402

nucleoplasm (cellular component, GO:0005654)
- RING454: located in, IDA PMID:40074903
- SWI3C: located in, IDA PMID:32129897
- LOC_Os03g18720: located in, ISS
- AMI1: located in, IDA PMID:27135507
- NAL1: located in, IDA PMID:18562767
